Disease: stomach cancer (part 2 of 3)
Species: Mus musculus
Database: Rat Genome Database disease ontology annotations
Description: A gastrointestinal system cancer that is located in the stomach.
Identifier: DOID:10534
Synonyms: cancer of stomach; gastric cancer; gastric cancers; stomach cancers
Parent terms: is a gastrointestinal system cancer; is a Stomach Neoplasms
Child terms with annotated genes: diffuse gastric cancer (5); cardia cancer (2); stomach carcinoma (98)
Evidence codes: IAGP association of genotype and phenotype; IDA direct assay; IGI genetic interaction; IMP mutant phenotype; ISO sequence orthology

Genes annotated directly, continued:
- Chd1l: ISO from ClinVar PMID:28492532
- Jak3: ISO from ClinVar PMID:28492532
- Mccc2: ISO from ClinVar PMID:25741868
- Myo7a (myosin VIIA): ISO from ClinVar PMID:17576681
- Stra6: ISO from ClinVar PMID:28492532
- Kmt2d: ISO from ClinVar | disease progression, ISO PMID:30177394
- Szt2: ISO from ClinVar PMID:25741868
- Atp13a2: ISO from ClinVar PMID:18414213
- Mcl1: ISO PMID:28274596 | severity, ISO PMID:25482013; ISO PMID:25672320
- Cacna2d1: ISO from ClinVar PMID:25741868
- Stat3: ISO from ClinVar; ISO PMID:31396300 | treatment, ISO PMID:29408335
- Col7a1 (collagen, type VII, alpha 1): ISO from ClinVar PMID:25741868
- Tsen54: ISO from ClinVar PMID:25741868
- Pigg: ISO from ClinVar PMID:17576681
- Gldc: ISO from ClinVar; ISO PMID:26722042
- Taf1: ISO from ClinVar PMID:25741868
- Fgfr2: ISO from OMIM; ISO from ClinVar PMID:10067911 | severity, ISO PMID:9816310
- Tet2: disease progression, ISO PMID:27027260; ISO PMID:31242038 | severity, ISO PMID:31242038 | treatment, ISO PMID:33058920
- Wdr73 (WD repeat domain 73): ISO from ClinVar PMID:25741868
- Vps33b: ISO from ClinVar PMID:25741868
- Fosl1: ISO PMID:28169308
- Eef1e1 (eukaryotic translation elongation factor 1 epsilon 1): ISO PMID:21789020
- Ada: ISO PMID:8076377 | treatment, ISO PMID:4010093
- Trp73: exacerbates, ISO PMID:16190407
- Spink1: ISO from ClinVar PMID:10691414
- Recql: ISO from ClinVar PMID:28492532
- Sis: ISO from ClinVar PMID:25741868
- Vps45 (vacuolar protein sorting 45): ISO from ClinVar PMID:25741868
- Arpc1b: ISO PMID:15279900
- Aldh7a1 (aldehyde dehydrogenase family 7, member A1): ISO from ClinVar PMID:17576681
- Dnajc6: ISO from ClinVar PMID:25741868
- Zmym6: ISO from ClinVar PMID:25741868
- Mmp19: ISO from ClinVar PMID:25741868
- Setbp1: IGI PMID:27006499; ISO from ClinVar
- Dpyd: ISO from ClinVar PMID:10071185
- Emx2: ameliorates, ISO PMID:23029345
- Adgrb1: disease progression, ISO PMID:11172604
- Ctnnb1: ISO from ClinVar | disease progression, ISO PMID:29069277
- Fasn: ISO from ClinVar PMID:28492532
- Invs: ISO from ClinVar PMID:25741868
- Fbxo38: ISO from ClinVar PMID:28492532
- Palb2 (partner and localizer of BRCA2): ISO from ClinVar PMID:17200668
- Card11: ISO from ClinVar PMID:17576681
- Txnip: ISO PMID:12553030
- Cda: ISO PMID:8076377
- Gstt1: ISO PMID:11819818; ISO PMID:16886896; ISO PMID:22139978
- Rsph4a: ISO from ClinVar PMID:25741868
- Vwf: ISO from ClinVar PMID:17190853
- Hspg2: ISO from ClinVar PMID:28492532
- Kras: ISO from OMIM; ISO from ClinVar PMID:15696205
- Wrn (Werner syndrome RecQ like helicase): ISO from ClinVar PMID:28492532
- Atp4a: ISO from ClinVar | severity, ISO PMID:33470887
- Reln: ISO from ClinVar PMID:25741868
- Dtnbp1: ISO from ClinVar PMID:25741868
- Ednrb (endothelin receptor type B): ISO from ClinVar PMID:28492532
- Pacs1: ISO from ClinVar PMID:25741868
- Nprl3: ISO from ClinVar PMID:25741868
- Msh6: ISO from ClinVar PMID:10471527
- Myo6: ISO from ClinVar PMID:12687499
- Slc17a5: ISO from ClinVar PMID:25741868
- Stt3a: ISO from ClinVar PMID:25741868
- Ror2: ISO from ClinVar PMID:25741868
- Srpk2: ISO from ClinVar PMID:25741868
- Mir30a: severity, ISO PMID:32116236 | treatment, IDA PMID:32116236
- Elmod3: ISO from ClinVar PMID:25741868
- Vav1 (vav guanine nucleotide exchange factor 1): ISO from ClinVar PMID:25741868
- Hibch: ISO from ClinVar PMID:25741868
- Exosc3: disease progression, ISO PMID:29069277
- Phka2: ISO from ClinVar PMID:17689125
- Scn8a: ISO from ClinVar PMID:28492532
- Actn4: ISO from ClinVar PMID:25741868
- Fgfr4 (fibroblast growth factor receptor 4): ISO from ClinVar PMID:25741868 | ameliorates, ISO PMID:26432329 | severity, ISO PMID:20844967; ISO PMID:21567388 | treatment, ISO PMID:32973082
- Flnb: ISO from ClinVar PMID:25741868
- Dnmt1: ISO from ClinVar PMID:28492532
- Vcl: ISO from ClinVar PMID:17576681
- Srsf1: ISO PMID:20938052
- Csf1r: ISO from ClinVar | exacerbates, ISO PMID:29767252
- Jph2: ISO from ClinVar PMID:24033266
- Ank3: ISO from ClinVar PMID:23390136
- Mir27b: ISO PMID:26623719 | severity, ISO PMID:26623719
- Mir193b: disease progression, ISO PMID:27071318 | exacerbates, ISO PMID:25374225
- mt-Co2: ISO PMID:31396300
- Wdr37: ISO from ClinVar PMID:25741868
- Flnc: ISO from ClinVar PMID:16199547
- Ccdc88c: ISO from ClinVar PMID:18414213
- Mir221: ISO PMID:30880765
- Pten: ISO from ClinVar PMID:10555148; ISO PMID:27572739
- Nfkb2: ISO from ClinVar PMID:24033266
- Nf1: ISO from ClinVar PMID:10712197
- Rnf43: IGI PMID:27006499; ISO from ClinVar | disease progression, ISO PMID:27514024
- Grip1: ISO from ClinVar PMID:25741868
- Abcc4: ISO from ClinVar PMID:25741868
- Pcbd1: ISO from ClinVar PMID:28492532
- Erbb2: ISO from OMIM; ISO from ClinVar PMID:25741868
- Tnfrsf13b: ISO from ClinVar PMID:16007086
- Dip2c: ISO from ClinVar PMID:25741868
- Mrpl3: ISO from ClinVar PMID:25741868
- Ccn3: severity, ISO PMID:28035468
- Syt13: ISO PMID:29741294 | treatment, IMP PMID:29741294
- Bgn: severity, ISO PMID:33470887
- Mir31: ISO PMID:19598010 | disease progression, ISO PMID:27904131
- Eps8: ISO from ClinVar PMID:24033266
- Pxdn: ISO from ClinVar PMID:25741868
- Ccnf: ISO from ClinVar PMID:25741868
- Fyb1: ISO from ClinVar PMID:25741868
- Gbf1: ISO from ClinVar PMID:25741868
- B4galnt1: ISO from ClinVar PMID:25741868
- Huwe1: ISO from ClinVar PMID:28492532
- Cubn: ISO from ClinVar PMID:22277662
- Src: treatment, ISO PMID:29408335
- Egln3: ISO from ClinVar PMID:25741868
- Syne1: ISO from ClinVar PMID:25401298
- Eef2: ISO from ClinVar; ISO PMID:24589652 | disease progression, ISO PMID:19360331
- Anks3: ISO from ClinVar PMID:25741868
- Col4a2: ISO from ClinVar PMID:25741868
- Cdc73: ameliorates, ISO PMID:29221126
- Cdc14a: ISO from ClinVar PMID:24033266
- Neo1: ISO from ClinVar PMID:25741868
- Tor1aip1: ISO from ClinVar PMID:25741868
- Cd1d1: ISO from ClinVar | disease progression, ISO PMID:26119195
- Kif1c: ISO from ClinVar PMID:25741868
- Lama5 (laminin, alpha 5): ISO from ClinVar PMID:25741868
- Dld (dihydrolipoamide dehydrogenase): ISO from ClinVar PMID:25741868
- Cyp1a1: ISO PMID:16270381
- Fam98c: ISO from ClinVar PMID:28492532
- Ttr: severity, ISO PMID:29804846
- Jak1: ISO from ClinVar; ISO PMID:27049718 | severity, ISO PMID:29121062
- Flcn: ISO from ClinVar PMID:25741868
- Serac1: ISO from ClinVar PMID:25741868
- Pole (polymerase (DNA directed), epsilon): ISO from ClinVar PMID:25741868
- Kidins220: ISO from ClinVar PMID:25741868
- H2-Aa: susceptibility, ISO PMID:15622476
- Ppp1r14a (protein phosphatase 1, regulatory inhibitor subunit 14A): severity, ISO PMID:28035468
- Ttn: ISO from ClinVar PMID:23396983
- Bax: ISO from ClinVar | treatment, ISO PMID:29408335
- Rars2: ISO from ClinVar PMID:28492532
- Hars2: ISO from ClinVar PMID:28492532
- Atrx: IGI PMID:27006499; ISO from ClinVar
- Pdcd1: ISO PMID:27465786 | disease progression, ISO PMID:32380498
- Wdr36: ISO from ClinVar PMID:28492532
- Setd2 (SET domain containing 2): ISO from ClinVar | exacerbates, ISO PMID:29522714
- Stk11: ISO from ClinVar PMID:36988593
- Fras1: ISO from ClinVar PMID:25741868
- Syne2 (spectrin repeat containing, nuclear envelope 2): ISO from ClinVar PMID:28492532
- Trp53: ISO from ClinVar PMID:10411893; ISO from ClinVar PMID:10519380; ISO PMID:27323394; 1 more
- Ung: ISO from ClinVar PMID:17576681
- Anxa1: ISO PMID:23236538
- Ppp2r5d: ISO from ClinVar PMID:28492532
- Klf6: ISO from ClinVar; ISO from OMIM
- Rpgrip1l: ISO from ClinVar PMID:17576681
- Il6ra: ISO from ClinVar; ISO PMID:28442395
- Jak2: ISO PMID:24718681 | susceptibility, ISO PMID:23717640 | treatment, ISO PMID:29408335; ISO PMID:32106377
- Mlph: ISO from ClinVar PMID:28492532
- Ogdh: ISO from ClinVar PMID:28492532
- Mir21a: ISO PMID:22638884
- Jag2: ISO from ClinVar PMID:25741868
- Ano5: ISO from ClinVar PMID:25741868
- Txndc15: ISO from ClinVar PMID:25741868
- Prickle1: ISO from ClinVar PMID:28492532
- Clmn: ISO from ClinVar PMID:25741868
- Megf8: ISO from ClinVar PMID:28492532
- Ss18l1 (SS18, nBAF chromatin remodeling complex subunit like 1): ISO from ClinVar PMID:28492532
- Tep1: ISO from ClinVar | susceptibility, ISO PMID:27305982
- Dbt: ISO from ClinVar PMID:25741868
- Synj1: ISO from ClinVar PMID:25741868
- Ptpn11: ISO from ClinVar; ISO PMID:27614952
- Brd2: ISO from ClinVar PMID:28492532
- Pofut4: ISO from ClinVar; ISO PMID:37483811 | severity, ISO PMID:37483811
- Mir375: ISO PMID:24718681
- Nebl: ISO from ClinVar PMID:24033266
- Tnfaip3: ISO from ClinVar PMID:25741868

Genes annotated directly: ISO from ClinVar (5734):
1110038F14Rik 1700011L22Rik 1700018B08Rik 1700028K03Rik 1700030J22Rik 1810030O07Rik 2310022A10Rik 2310022B05Rik 2610008E11Rik 2610028H24Rik 2700049A03Rik 2810039B14Rik 3110040N11Rik 4833439L19Rik 4930550C14Rik 4930558K02Rik 4930578I06Rik 4930579G24Rik 4933430I17Rik 5031439G07Rik 6030468B19Rik 6430548M08Rik 6430571L13Rik 6820408C15Rik 9430015G10Rik
A1cf Aacs Aagab Aak1 Aasdh Aatf Abca1 Abca12 Abca13 Abca2 Abca3 Abca5 Abca6 Abca7 Abca8b Abca9 Abcb4 Abcb5 Abcb6 Abcb8 Abcb9 Abcc1 Abcc10 Abcc2 Abcc3
Abcc5 Abcd3 Abce1 Abcf1 Abcf3 Abcg2 Abcg5 Abhd10 Abhd12 Abhd16a Abhd2 Abhd3 Abitram Abl2 Ablim1 Ablim2 Ablim3 Abo Abr Abtb1 Acaa1b Acaa2 Acaca Acacb Acan
Acap2 Acap3 Acat1 Acat2 Acbd3 Acbd4 Acbd5 Acbd6 Accs Ache Acly Aco1 Acot7 Acox1 Acoxl Acp2 Acp6 Acrbp Acsbg1 Acsl6 Acsm1 Acsm5 Acss1 Acss2 Acss3
Actb Actl6a Actmap Actn1 Actr10 Actr3b Actr5 Actr6 Actr8 Acvr1 Acvr1c Acvr2a Acy3 Acyp2 Adam10 Adam11 Adam17 Adam18 Adam20 Adam22 Adam23 Adam32 Adam33 Adam8 Adam9
Adamts13 Adamts14 Adamts16 Adamts17 Adamts19 Adamts2 Adamts6 Adamts7 Adamts8 Adamtsl1 Adamtsl3 Adap1 Adarb1 Adarb2 Adck1 Adck2 Adck5 Adcy1 Adcy2 Adcy4 Adcy5 Adcy8 Adcy9 Adcyap1r1 Add2
Adgb Adgrd1 Adgre5 Adgrf5 Adgrg1 Adgrg4 Adgrg5 Adgrg6 Adgrg7 Adgrl1 Adgrl2 Adgrl4 Adgrv1 Adh1 Adh5 Adipor2 Adk Adprh Adprm Adra1a Adrm1 Adss2 Adtrp Afap1 Afap1l2
Afdn Aff1 Aff2 Aff3 Afmid Aftph Aga Agap3 Agbl1 Agbl3 Agbl5 Agfg1 Agfg2 Aggf1 Agk Agmo Ago1 Ago3 Agpat2 Agpat3 Agps Agr2 Agr3 Agtpbp1 Agtrap
Ahctf1 Ahcy Ahcyl2 Ahi1 Ahnak Ahnak2 Ahsa1 Aifm2 Aifm3 Aimp1 Ak5 Ak7 Ak9 Akap1 Akap10 Akap12 Akap13 Akap8 Akap8l Akap9 Akip1 Akna Aknad1 Akr1a1 Akr1c18
Akr1e1 Akt1s1 Akt2 Aktip Alad Aldh16a1 Aldh1a1 Aldh1a2 Aldh1l2 Aldh2 Aldh3a1 Aldh4a1 Aldob Alg1 Alg13 Alk Alkbh3 Alox12b Alox5 Alox8 Alpk1 Alpk2 Als2 Als2cl Ambp
Amd1 Amer1 Amer2 Amfr Amn1 Amotl2 Ampd1 Ampd2 Ampd3 Amph Amy2a5 Amz2 Anapc1 Anapc15 Anapc5 Anapc7 Angel2 Angpt1 Angptl4 Ank1 Ank2 Ankar Ankfy1 Ankib1 Ankrd13a
Ankrd17 Ankrd23 Ankrd24 Ankrd26 Ankrd27 Ankrd42 Ankrd46 Ankrd48 Ankrd52 Ankrd55 Ankrd6 Anks1b Anks6 Ankzf1 Anln Ano1 Ano10 Ano2 Ano3 Ano4 Ano6 Ano7 Ano8 Ano9 Anp32e
Anpep Anxa10 Anxa11 Anxa2 Anxa5 Anxa6 Anxa9 Aoah Aoc1 Aoc2 Aox1 Ap1b1 Ap1m2 Ap1s1 Ap1s2 Ap2a1 Ap2b1 Ap2m1 Ap3b1 Ap3m2 Ap4m1 Ap5m1 Ap5z1 Apaf1 Apba3
Apbb1 Apbb1ip Apbb2 Apc2 Apeh Apex1 Aph1b Aplp1 Apmap Apobr Apol7b Apol9a Apool Appl1 Aptx Aqp7 Aqp8 Aqp9 Aqr Ar Araf Arap1 Arap2 Arap3 Arb2a
Arel1 Arfgap1 Arfgap2 Arfgef1 Arfgef2 Arfgef3 Arfip2 Arhgap1 Arhgap10 Arhgap12 Arhgap15 Arhgap17 Arhgap20 Arhgap21 Arhgap22 Arhgap23 Arhgap26 Arhgap28 Arhgap29 Arhgap31 Arhgap33 Arhgap36 Arhgap4 Arhgap44 Arhgap45
Arhgef1 Arhgef10 Arhgef10l Arhgef12 Arhgef16 Arhgef17 Arhgef18 Arhgef19 Arhgef2 Arhgef25 Arhgef26 Arhgef28 Arhgef37 Arhgef38 Arhgef4 Arhgef40 Arhgef5 Arid4a Arid5a Arih1 Arih2 Ark2n Arl14epl Arl2bp Arl4a
Arl5c Arl6ip4 Arl8b Armc1 Armc12 Armc8 Armc9 Armh1 Armh3 Arpc1a Arpc2 Arrb1 Arrdc4 Arsj Art3 Arv1 Asah1 Asap1 Asap2 Asb1 Asb13 Asb2 Asb6 Ascc2 Ascc3
Asgr1 Ash1l Ash2l Asic1 Asl Asmt Asnsd1 Asph Aspscr1 Astn1 Astn2 Asxl2 Atad1 Atad2 Atad2b Atad3a Atad5 Atat1 Atf2 Atf7ip Atg12 Atg16l1 Atg2a Atg2b Atg3
Atg4b Atg4c Atg4d Atg5 Atg7 Atg9a Atic Atl2 Atp10b Atp11a Atp11b Atp11c Atp12a Atp13a1 Atp13a3 Atp13a4 Atp13a5 Atp1a2 Atp1b1 Atp1b3 Atp2a3 Atp2b1 Atp2c2 Atp5f1a Atp5f1b
Atp5mc3 Atp5pb Atp5pf Atp5po Atp6v0a1 Atp6v0a2 Atp6v0a4 Atp6v0b Atp6v1a Atp6v1c1 Atp6v1c2 Atp6v1g1 Atp6v1h Atp7b Atp8a1 Atp8b2 Atp8b3 Atp8b4 Atp9a Atp9b Atpaf1 Atpaf2 Atpsckmt Atr Atxn10
Atxn1l Atxn2 Atxn2l Atxn3 Atxn7 Atxn7l2 AU022252 Aup1 Aurka Avl9 Avpr1a AW554918 Awat1 Axin1 Azgp1 Azi2 Azin1 Azin2 B2m B3galnt1 B3galnt2 B3glct B3gnt8 B4galnt3 B4galt2
B4galt4 B4galt5 B4galt6 Babam1 Bace2 Bag1 Bag4 Bag6 Bahcc1 Baiap2 Baiap2l2 Baiap3 Barx2 Basp1 Batf2 Baz1a Baz1b Baz2a Baz2b Bbof1 Bbx BC005537 BC005624 BC051019 Bcam
Bcap31 Bcas1 Bcas3 Bcat2 Bccip Bche Bckdhb Bckdk Bcl11a Bcl11b Bcl2l12 Bcl2l13 Bcl3 Bcl7a Bcl9l Bclaf1 Bco1 Bcorl1 Bcr Bdh1 Bdh2 Bdnf Bdp1 Becn1 Begain
Bend7 Best2 Bfar Bhlhe40 Bicd1 Bicra Bicral Bid Bin1 Birc2 Birc3 Birc6 Bkgd Blm Blmh Bltp1 Bltp2 Bltp3a Bltp3b Blvra Bmal2 Bmp2 Bmp4 Bmpr1a Bms1
Bnip1 Bnip2 Bnip5 Bod1l Boll Bora Borcs5 Bphl Bpi Bptf Braf Brap Brd1 Brd3 Brd4 Brd7 Brd8 Brd9 Brf1 Bri3 Brms1 Brox Brpf1 Brpf3 Brs3
Brsk2 Brwd1 Bsg Bspry Bst1 Btaf1 Btbd16 Btbd7 Btbd9 Btf3 Btn1a1 Btn2a2 Btnl9 Btrc Bub1 Bub1b Bud23 Bzw2 C030006K11Rik C1d C1qbp C1qtnf12 C1qtnf2 C1rl C1s1
C2cd2l C2cd5 C330018D20Rik C7 C87436 C9orf72 Ca5a Ca9 Cab39l Cabin1 Cables2 Cachd1 Cacna1b Cacna1d Cacna1e Cacna1g Cacna1h Cacna2d3 Cacnb1 Cacnb3 Cacng7 Cacul1 Cadm2 Cadm3 Cage1
Calcoco1 Calm1 Calm2 Caln1 Calu Camk2d Camk4 Camkk1 Camkk2 Camsap1 Camsap2 Camsap3 Camta2 Cand2 Cant1 Canx Capn10 Capn11 Capn12 Capns1 Caprin1 Caprin2 Caps2 Capza1 Capzb
Card6 Carf Carmil1 Cars1 Casc3 Casd1 Cask Caskin1 Casp1 Casp4 Casp6 Casp7 Casp8 Cass4 Cast Castor1 Casz1 Cat Catsper1 Catsper2 Catsperb Catspere2 Catsperg1 Cbfa2t2 Cbfa2t3
Cbfb Cbl Cblb Cblc Cbll1 Cbr4 Cbx2 Cbx3 Cbx8 Cby1 Ccar1 Ccdc110 Ccdc116 Ccdc12 Ccdc120 Ccdc14 Ccdc146 Ccdc149 Ccdc15 Ccdc154 Ccdc158 Ccdc167 Ccdc17 Ccdc172 Ccdc174
Ccdc178 Ccdc18 Ccdc186 Ccdc191 Ccdc28a Ccdc28b Ccdc33 Ccdc34 Ccdc38 Ccdc40 Ccdc43 Ccdc47 Ccdc50 Ccdc6 Ccdc61 Ccdc63 Ccdc66 Ccdc68 Ccdc74a Ccdc77 Ccdc7a Ccdc83 Ccdc88a Ccdc9 Ccdc93
Cchcr1 Ccl20 Ccm2l Ccn1 Ccn4 Ccna2 Ccnb1 Ccnb2 Ccnb3 Ccnd1 Ccndbp1 Ccne1 Ccne2 Ccnl1 Ccnl2 Ccnt2 Ccny Ccr3 Ccr7 Ccr8 Ccser2 Cct3 Cct4 Cct5 Cct6a
Cct6b Cct7 Cct8 Ccz1 Cd101 Cd109 Cd151 Cd163 Cd180 Cd200r1 Cd22 Cd2ap Cd36 Cd38 Cd44 Cd46 Cd55 Cd5l Cd6 Cd63 Cd70 Cd80 Cd83 Cd99l2 Cdc123
Cdc16 Cdc20 Cdc25b Cdc25c Cdc37 Cdc40 Cdc42 Cdc42bpa Cdc42bpb Cdc42bpg Cdc42se1 Cdc45 Cdc5l Cdca2 Cdca5 Cdca7 Cdh10 Cdh12 Cdh13 Cdh17 Cdh18 Cdh19 Cdh20 Cdh3 Cdh8
Cdh9 Cdhr2 Cdhr4 Cdhr5 Cdipt Cdk1 Cdk11b Cdk15 Cdk16 Cdk17 Cdk18 Cdk2ap1 Cdk5rap1 Cdk5rap3 Cdkal1 Cdkl1 Cdkl2 Cdkl3 Cdkn1a Cdkn1c Cdkn2aip Cdon Cdr2 Cds1 Cds2
Cdt1 Cdyl Cela3a Celf1 Celf2 Celf3 Celsr1 Celsr3 Cemip2 Cenpe Cenpf Cenpi Cenpt Cep104 Cep126 Cep128 Cep131 Cep135 Cep162 Cep164 Cep170 Cep170b Cep192 Cep290 Cep295
Cep350 Cep43 Cep44 Cep57 Cep70 Cep72 Cep78 Cep85 Cep85l Cep89 Cep95 Cep97 Cers5 Cert1 Ces4a Cfap100 Cfap144 Cfap20 Cfap206 Cfap221 Cfap251 Cfap36 Cfap410 Cfap43 Cfap47
Cfap53 Cfap65 Cfap69 Cfap77 Cfap91 Cfdp1 Cfi Cftr Cgn Chaf1a Chaf1b Chchd3 Chchd7 Chd2 Chd3 Chd4 Chd6 Chd7 Chd9 Chfr Chi3l1 Chic1 Chid1 Chl1 Chlsn
Chmp1a Chmp2a Chmp4b Chmp4c Chn1 Chn2 Chodl Chordc1 Chrd Chrna6 Chrna7 Chrnb3 Chrne Chtf18 Chuk Ciao2a Cibar1 Cic Cidea Cilk1 Cilp Cimip2c Cip2a Cirsr Cit
Ciz1 Ckap5 Ckb Clasp1 Clasp2 Clasrp Clca1 Clcc1 Clcn3 Clcn6 Clcn7 Cldn11 Cldn15 Clec16a Clec2h Clec4e Clgn Clip2 Clk2 Clk4 Clnk Clock Clpb Clptm1 Clptm1l
Clspn Clstn1 Clstn2 Clstn3 Cluh Cmas Cmc1 Cmip Cmtm4 Cmtm6 Cmya5 Cnbd1 Cnbp Cndp1 Cndp2 Cngb1 Cnih3 Cnksr1 Cnnm1 Cnnm2 Cnnm4 Cnot10 Cnot11 Cnot12 Cnot3
Cnot4 Cnot6 Cnot6l Cnot8 Cnp Cnppd1 Cnrip1 Cnst Cntln Cntn3 Cntn4 Cntnap2 Cntnap3 Cntrl Cntrob Coa6 Coa8 Coasy Cobl Cobll1 Cog1 Cog2 Cog6 Col11a1 Col11a2
Col13a1 Col14a1 Col15a1 Col16a1 Col17a1 Col18a1 Col19a1 Col1a2 Col20a1 Col22a1 Col24a1 Col27a1 Col3a1 Col4a5 Col5a1 Col5a3 Col6a1 Col6a2 Col6a6 Col9a1 Col9a2 Colgalt1 Colgalt2 Colq Commd4
Comtd1 Cop1 Copa Copb1 Copb2 Copg1 Copg2 Coprs Cops3 Cops4 Cops5 Coq3 Coq4 Coq8a Corin Coro1b Coro1c Cotl1 Cox18 Cox5a Cox7a2 Cox7a2l Cox7b Coxfa4l3 Cpa2
Cpa3 Cpa5 Cpap Cpb1 Cpd Cpeb1 Cpne1 Cpne2 Cpne4 Cpne9 Cps1 Cpsf1 Cpsf3 Cpsf7 Cptp Cpvl Cpxm2 Cracd Cracr2b Crbn Creb1 Creb3l3 Creb3l4 Crebbp Creld2
Crhr2 Crispld2 Crmp1 Crocc Crtac1 Crtc1 Crtc2 Cry2 Crybg3 Csdc2 Csde1 Cse1l Csf3r Csgalnact1 Csk Csmd2 Csmd3 Csnk1a1 Csnk1d Csnk1g1 Csnk1g2 Csnk1g3 Csnk2a2 Cspg5 Csrnp2
Cstl1 Cstpp1 Ctbp2 Ctcf Ctdsp1 Ctdsp2 Ctdspl2 Ctif Ctla4 Ctnna2 Ctnnbl1 Ctnnd2 Ctsa Ctse Ctsh Ctsk Ctsw Cttn Cttnbp2 Ctu1 Ctu2 Cul1 Cul3 Cul4a Cul4b
Cul5 Cul7 Cul9 Cuta Cwc15 Cwc22 Cwc25 Cwh43 Cxadr Cxcl12 Cxcl15 Cxcl16 Cxxc1 Cyb5r2 Cyb5r3 Cyba Cybb Cyfip1 Cyfip2 Cyp20a1 Cyp21a1 Cyp27a1 Cyp2a4 Cyp2a5 Cyp2b10
Cyp2c38 Cyp2c52-ps Cyp2d22 Cyp2f2 Cyp2j9 Cyp2s1 Cyp4f18 Cyp51 Cyp7a1 Cyren Cyrib Cystm1 Cyth1 Cyth3 Cytip Czib D3Ertd751e D430019H16Rik D430041D05Rik D630003M21Rik D8Ertd738e Daam1 Daam2 Dab1 Dab2
Dag1 Dagla Daglb Dap Dap3 Dapk1 Dapk2 Dapk3 Dars1 Dars2 Dazap1 Dazap2 Dazl Dbf4 Dbndd1 Dbnl Dcaf11 Dcaf12 Dcaf13 Dcaf17 Dcaf4 Dcaf5 Dcaf6 Dcaf7 Dcbld1
Dcbld2 Dcc Dcdc2a Dcdc2b Dcdc5 Dchs1 Dchs2 Dck Dcp1a Dcp1b Dcp2 Dcst1 Dcst2 Dctn2 Dctn4 Dctn6 Dcun1d2 Dcun1d4 Dcun1d5 Dcxr Ddb1 Ddhd1 Ddhd2 Ddi2 Ddit4
Ddx1 Ddx11 Ddx19a Ddx21 Ddx23 Ddx25 Ddx27 Ddx31 Ddx39a Ddx3x Ddx4 Ddx41 Ddx5 Ddx52 Ddx54 Ddx55 Ddx56 Ddx59 Ddx6 Ddx60 Deaf1 Decr2 Def8 Defb21 Dek
Dele1 Dennd1a Dennd1c Dennd2a Dennd2b Dennd2d Dennd4a Dennd4b Dennd4c Dennd6b Depdc1a Depdc1b Deptor Desi1 Det1 Dffb Dgcr2 Dgcr8 Dgka Dgkb Dgkd Dgkg Dgkh Dgki Dgkq
Dhcr24 Dhcr7 Dhdds Dhdh Dhps Dhrs3 Dhrs7 Dhtkd1 Dhx16 Dhx30 Dhx32 Dhx35 Dhx36 Dhx37 Dhx38 Dhx40 Dhx57 Dhx58 Dhx8 Dhx9 Diaph1 Diaph2 Diaph3 Dido1 Dip2a
Dip2b Dis3 Dis3l Dis3l2 Disp2 Dkk1 Dlat Dlc1 Dlg1 Dlg2 Dlg3 Dlg5 Dlgap1 Dlgap5 Dll4 Dlst Dlx3 Dlx5 Dmac2l Dmbt1 Dmc1 Dmd Dmgdh Dmtf1 Dmxl1
Dna2 Dnaaf1 Dnaaf10 Dnaaf5 Dnaaf8 Dnaaf9 Dnah1 Dnah10 Dnah11 Dnah12 Dnah14 Dnah17 Dnah2 Dnah3 Dnah5 Dnah6 Dnah7b Dnah8 Dnai3 Dnajb14 Dnajc10 Dnajc11 Dnajc17 Dnajc22 Dnajc5g
Dnajc7 Dnali1 Dnase1 Dnase1l1 Dnlz Dnm1 Dnm1l Dnm2 Dnm3 Dnmbp Dnmt3b Dnpep Dnttip1 Dnttip2 Dock1 Dock10 Dock11 Dock2 Dock4 Dock5 Dock7 Dock9 Dok2 Dok3 Dok4
Dok6 Dolpp1 Donson Dop1a Dop1b Dot1l Dpep1 Dpf1 Dph3 Dpp10 Dpp6 Dpp7 Dpp8 Dpp9 Dpy19l2 Dpy19l3 Dpy19l4 Dpysl5 Dqx1 Drc11 Drc5 Drc8 Drosha Dsc2 Dsc3
Dscam Dscaml1 Dstyk Dtnb Dtwd1 Dtx1 Dtx3 Dtx4 Duoxa1 Dus1l Dusp10 Dusp11 Dusp7 Dut Dvl2 Dvl3 Dydc2 Dym Dync1i2 Dync1li1 Dync1li2 Dynlrb1 Dynlt3 Dyrk1a Dyrk4
Dzank1 Dzip1 E130308A19Rik E2f3 E2f7 Eapp Ears2 Ebf1 Ebf2 Ecd Ece1 Ech1 Eci1 Ecm1 Ecpas Ect2 Ect2l Edaradd Edc4 Edem3 Edil3 Edn3 Ednra Eea1 Eed
Eef1a1 Eef1akmt2 Eef1d Eef1g Eef2k Eef2kmt Eefsec Eeig2 Eepd1 Efcab12 Efcab5 Efcab6 Efcab7 Efemp2 Efhb Efna1 Efr3a Efs Eftud2 Egfl6 Egln1 Egr1 Ehbp1l1 Ehd3 Ehf
Ehmt1 Ehmt2 Eif1ax Eif2ak1 Eif2b1 Eif2b2 Eif2b4 Eif2b5 Eif2d Eif2s3x Eif3a Eif3b Eif3d Eif3f Eif3g Eif3i Eif3k Eif3l Eif3m Eif4a2 Eif4b Eif4e Eif4ebp1 Eif4enif1 Eif4g1
Eif4g2 Eif4g3 Eif5a Eif5b Eif6 Eipr1 Elapor2 Elf1 Elf2 Elf3 Elf5 Elfn2 Ell Ell2 Elmo2 Elmo3 Elmod1 Elmod2 Elob Elovl1 Elovl2 Elovl6 Elovl7 Elp1 Elp2
Elp3 Elp4 Elp5 Elp6 Emc1 Emc2 Emc3 Emc4 Emc9 Eme2 Eml3 Eml5 Emp3 Emsy Engase Eno1 Enoph1 Enox1 Enpep Enpp2 Enpp3 Enpp6 Enthd1 Entpd2 Entpd4
Entpd7 Entr1 Eomes Ep300 Ep400 Epb41 Epb41l1 Epb41l2 Epb41l3 Epb41l4a Epb41l4b Epb41l5 Epc1 Epc2 Epcip Epg5 Epha1 Epha10 Epha2 Epha6 Ephb2 Ephb3 Ephb4 Ephx2 Epm2a
Epn3 Eprs1 Eps15 Eps15l1 Eps8l2 Eps8l3 Epsti1 Epyc Erap1 Erbb3 Erbb4 Erbin Erc1 Ercc6l2 Ercc8 Ereg Erg Erg28 Ergic1 Ergic2 Ergic3 Erh Erich3 Erich6 Erlin1
Ermp1 Ern1 Ern2 Ero1a Erp27 Erp44 Esco1 Esco2 Esd Esf1 Esm1 Espl1 Espnl Esrrb Esrrg Esyt1 Esyt2 Esyt3 Etf1 Etfbkmt Etfdh Etl4 Etnk1 Ets1 Ets2
Etv1 Etv2 Eva1c Evc Evi5 Evi5l Evl Ewsr1 Exd1 Exo1 Exoc1 Exoc2 Exoc3 Exoc3l Exoc4 Exoc6 Exoc7 Exog Exosc1 Exosc10 Exosc9 Exph5 Ext1 Eya3 Ezh1
Ezr F2rl1 Faah Faap20 Fads2 Fads3 Faf1 Faf2 Fah Fahd2a Faim2 Fam110a Fam114a2 Fam120a Fam131a Fam131b Fam135a Fam135b Fam13a Fam13b Fam184a Fam193a Fam193b Fam20b Fam219a
Fam219b Fam221b Fam222b Fam228a Fam234a Fam234b Fam241a Fam3b Fam3c Fam3d Fam53c Fam76b Fam81a Fam81b Fam90a1b Fam91a1 Fanca Fancb Fancc Fancd2 Fancg Fancl Fank1 Far1 Far2
Farp1 Farp2 Farsa Farsb Fas Fastk Fat1 Fat4 Faxc Fbh1 Fbln1 Fbln2 Fbln5 Fbn2 Fbrsl1 Fbxl15 Fbxl2 Fbxl3 Fbxl5 Fbxo15 Fbxo16 Fbxo2 Fbxo21 Fbxo22 Fbxo25
Fbxo27 Fbxo3 Fbxo32 Fbxo33 Fbxo4 Fbxo41 Fbxo43 Fbxo44 Fbxo5 Fbxo8 Fbxw11 Fbxw5 Fbxw7 Fbxw8 Fbxw9 Fcer2a Fcgbp Fcgr4 Fchsd1 Fchsd2 Fcna Fcrl1 Fdft1 Fdxacb1 Fdxr
Fer Fer1l6 Fermt1 Fermt2 Ferry3 Fes Fgd6 Fgf14 Fgf2 Fgfrl1 Fgl1 Fh1 Fhip1b Fhip2b Fhit Fhod1 Fhod3 Fibcd1 Fip1l1 Firrm Fis1 Fkbp15 Fkbp3 Fkbp5 Fkbp7
Fkbp8 Fkbp9 Fktn Flii Flot2 Flt1 Flt3l Flt4 Flvcr1 Flvcr2 Flywch1 Fmn1 Fmnl1 Fmnl2 Fmnl3 Fmo4 Fmr1 Fn1 Fnbp1 Fnbp4 Fndc1 Fndc3b Fnip2 Focad Fos
Fosl2 Foxa3 Foxj2 Foxj3 Foxo1 Foxp2 Foxp4 Foxred1 Fpgs Fra10ac1 Frg1 Frk Frmd4a Frmd5 Frmd6 Frmpd1 Frmpd2 Frmpd4 Frs2 Fry Fryl Frzb Fsaf1 Fsip1 Fsip2
Ftl1 Ftsj3 Fuom Fus Fxr1 Fxyd1 Fxyd3 G2e3 G3bp2 Gaa Gab2 Gabarapl2 Gabbr1 Gabpb1 Gabra5 Gabrb1 Gabrb2 Gabrd Gabrp Gabrr2 Gad1 Gad2 Gadd45g Gak Gal
Galc Galm Galnt1 Galnt10 Galnt11 Galnt12 Galnt13 Galnt2 Galnt5 Galnt6 Galnt7 Gapdh Gar1 Garre1 Gars1 Gart Gas2l1 Gas7 Gast Gata2 Gatb Gatd1 Gbgt1 Gbp2b Gbp3
Gbx2 Gcat Gcc2 Gcfc2 Gcn1 Gcnt3 Gcsh Gdf15 Gemin2 Gemin5 Gemin7 Get4 Gfm1 Gfpt1 Gfpt2 Gfus Gga1 Gga3 Ggcx Ggnbp2 Ggt1 Ggta1 Ghdc Ghr Gid8
Gigyf2 Gimap4 Gimap6 Ginm1 Gins1 Gipc1 Gipr Git2 Gkap1 Glcci1 Glce Gle1 Glg1 Gli1 Gli3 Glipr1 Glis2 Glmn Glod4 Glrx3 Glt8d1 Gltpd2 Glyr1 Gm13377 Gm17087
Gm32168 Gm35938 Gm7284 Gm9881 Gmcl1 Gmds Gmeb2 Gmfb Gmip Gmppb Gmpr2 Gmps Gna12 Gnai1 Gnai2 Gnai3 Gnao1 Gnaq Gnat2 Gnb2 Gng11 Gng8 Gnl1 Gnl3 Gnl3l
Gnpda2 Gnpnat1 Gnptg Golga1 Golga2 Golga3 Golga4 Golga5 Golgb1 Golm1 Golm2 Golph3 Gon4l Gosr1 Got1 Got1l1 Got2 Gp2 Gpam Gpat3 Gpatch1 Gpatch2 Gpatch3 Gpc5 Gphn
Gpi1 Gpld1 Gpn1 Gpn2 Gpnmb Gpr107 Gpr108 Gpr142 Gpr153 Gpr156 Gpr162 Gpr35 Gprc5a Gprin2 Gps1 Gpsm2 Gpt Gpx7 Gramd1a Gramd4 Grap2 Grb10 Grb14 Grb7 Grhl1
Grhl2 Gria1 Gria3 Gria4 Grid2 Grid2ip Grik1 Grin1 Grin2b Grin2c Grin2d Grin3b Grip2 Grk2 Grk5 Grm7 Grm8 Grpel1 Grsf1 Grtp1 Grwd1 Gsap Gsdma Gsdmd Gsk3a
Gsk3b Gsn Gss Gsta3 Gstm5 Gsto2 Gtf2b Gtf2e2 Gtf2h4 Gtf2ird1 Gtf3a Gtf3c1 Gtf3c2 Gtf3c3 Gtf3c4 Gtf3c5 Gtpbp2 Gtpbp4 Gtse1 Gucy1a1 Guf1 Gusb Gys1 Gys2 Gzf1
Gzme Gzmm H13 H2-Ab1 H2-DMb1 H2-Eb1 H2-M2 H2-Ob H2-Q1 H2-T23 H2az2 H2bc12 H2bc14 H3f3b H6pd Haao Habp4 Hacd3 Hacl1 Hagh Hap1 Hapln1 Hapln3 Hapstr1 Hars1
Hat1 Haus6 Havcr1 Hbs1l Hcfc1r1 Hcfc2 Hck Hcn2 Hcst Hdac10 Hdac11 Hdac4 Hdac5 Hdac7 Hdac9 Hddc2 Hdgf Hdgfl2 Hdhd2 Hdlbp Heatr1 Heatr3 Heatr5a Heatr5b Heatr6
Heatr9 Hebp2 Hectd1 Hectd4 Hecw1 Hecw2 Heg1 Helq Helz Helz2 Hemk1 Hepacam2 Heph Hephl1 Herc1 Herc2 Herc3 Herpud1 Herpud2 Hexd Hexim2 Hgf Hgs Hhat Hhip
Hibadh Hif1an Hif3a Hikeshi Hinfp Hint1 Hip1 Hip1r Hipk2 Hipk3 Hivep1 Hivep2 Hivep3 Hjurp Hk1 Hk2 Hk3 Hkdc1 Hmbox1 Hmbs Hmcn1 Hmg20b Hmgb1 Hmgcs1 Hmgn2
Hnrnpa1 Hnrnpa2b1 Hnrnpc Hnrnpdl Hnrnpl Hnrnpm Hnrnpu Homer2 Hook1 Hook2 Hopx Hormad2 Hotairm1 Hoxa1 Hoxb9 Hoxd1 Hoxd13 Hp1bp3 Hpcal1 Hpcal4 Hpd Hpf1 Hprt1 Hpse Hpx
Hr Hrob Hs1bp3 Hsbp1 Hscb Hsd17b11 Hsd17b14 Hsd17b4 Hsf1 Hsf4 Hsh2d Hsp90aa1 Hsp90ab1 Hsp90b1 Hspa12b Hspa13 Hspa4 Hspa4l Hspa5 Hspb7 Hspbp1 Hsph1 Htatip2 Htr2a Htr2c
Htra3 Htt Hydin Iars2 Ibtk Ica1 Ica1l Ice1 Ide Idh1 Idh3a Idh3g Idnk Ido1 Ifi204 Ifi27l2a Ifi35 Ifi44l Ifrd1 Ift140 Ift172 Ift27 Ift43 Ift54 Ift81
Ift88 Igf2bp2 Igf2bp3 Igf2os Igf2r Igfbp5 Igfn1 Ighmbp2 Igsf1 Igsf10 Igsf9 Igsf9b Ihh Ikbip Ikbkb Ikbke Il11ra1 Il12rb1 Il15ra Il16 Il17ra Il17rb Il17rc Il17rd Il17re
Il18bp Il19 Il1a Il1f10 Il1r1 Il1rl1 Il1rl2 Il20ra Il22ra1 Il24 Il27ra Il2ra Il2rb Il2rg Il34 Il3ra Il4i1 Il4ra Ilf2 Ilf3 Ilrun Immp1l Imp4 Impact Inava
